extracellular matrix structural constituent conferring compression resistance
Homo sapiens, Gene Ontology annotations

A constituent of the extracellular matrix that enables the matrix to resist compressive forces; often a proteoglycan.

Identifier: GO:0030021
Parent terms: is a extracellular matrix structural constituent
Child terms with annotated genes: structural constituent of tooth enamel (6)
Aspect: molecular function
Evidence codes: HDA high-throughput direct assay; ISS sequence or structural similarity; RCA reviewed computational analysis

Genes annotated directly (16):
- LUM (lumican): enables, ISS (occurs in heart left ventricle); RCA (occurs in ascending aorta) PMID:20551380; RCA (occurs in colon) PMID:25037231; RCA (occurs in liver) PMID:25037231; 2 more
- ACAN (aggrecan): enables, RCA (occurs in ascending aorta) PMID:20551380; RCA (occurs in saphenous vein) PMID:27068509
- HSPG2 (heparan sulfate proteoglycan 2): enables, RCA (occurs in ascending aorta) PMID:20551380; RCA (occurs in vein endothelial cell) PMID:23979707; RCA (occurs in colon) PMID:25037231; RCA (occurs in liver) PMID:25037231; 3 more
- FMOD (fibromodulin): enables, RCA (occurs in ascending aorta) PMID:20551380; RCA (occurs in atrium auricular region; occurs in myocardium of atrium) PMID:27559042
- VCAN (versican): enables, ISS (occurs in heart left ventricle); RCA (occurs in ascending aorta) PMID:20551380; RCA (occurs in colon) PMID:25037231; RCA (occurs in atrium auricular region; occurs in myocardium of atrium) PMID:27559042; 2 more
- PRG3 (proteoglycan 3, pro eosinophil major basic protein 2): enables, HDA (occurs in bone marrow) PMID:28344315; RCA (occurs in colon) PMID:25037231; RCA (occurs in liver) PMID:25037231
- CHADL (chondroadherin like): enables, ISS (occurs in heart left ventricle)
- HAPLN1 (hyaluronan and proteoglycan link protein 1): enables, RCA (occurs in ascending aorta) PMID:20551380; RCA (occurs in vein endothelial cell) PMID:23979707; RCA (occurs in saphenous vein) PMID:27068509; RCA (occurs in mesenchymal stem cell of the bone marrow; occurs in mesenchymal stem cell of adipose tissue) PMID:28327460
- DCN (decorin): enables, ISS (occurs in heart left ventricle); RCA (occurs in ascending aorta) PMID:20551380; RCA (occurs in colon) PMID:25037231; RCA (occurs in liver) PMID:25037231; 3 more
- PRG2 (proteoglycan 2, pro eosinophil major basic protein): enables, HDA (occurs in bone marrow) PMID:28344315; RCA (occurs in colon) PMID:25037231; RCA (occurs in liver) PMID:25037231
- ASPN (asporin): enables, RCA (occurs in ascending aorta) PMID:20551380; RCA (occurs in colon) PMID:25037231; RCA (occurs in liver) PMID:25037231; RCA (occurs in saphenous vein) PMID:27068509; 2 more
- BGN (biglycan): enables, ISS (occurs in heart left ventricle); RCA (occurs in ascending aorta) PMID:20551380; RCA (occurs in colon) PMID:25037231; RCA (occurs in liver) PMID:25037231; 3 more
- OGN (osteoglycin): enables, RCA (occurs in ascending aorta) PMID:20551380; RCA (occurs in colon) PMID:25037231; RCA (occurs in atrium auricular region; occurs in myocardium of atrium) PMID:27559042; RCA (occurs in omentum; occurs in mammary gland) PMID:28675934
- PODN (podocan): enables, RCA (occurs in saphenous vein) PMID:27068509
- PRELP (proline and arginine rich end leucine rich repeat protein): enables, ISS (occurs in heart left ventricle); RCA (occurs in ascending aorta) PMID:20551380; RCA (occurs in colon) PMID:25037231; RCA (occurs in liver) PMID:25037231; 2 more
- PRG4 (proteoglycan 4): enables, RCA (occurs in liver) PMID:25037231; RCA (occurs in atrium auricular region; occurs in myocardium of atrium) PMID:27559042

Further genes annotated to more specific terms (6):
AMELY STATH AMELX AMBN TUFT1 ENAM
